# developmental and epileptic encephalopathy 66

Organism: Danio rerio
Source: Alliance of Genome Resources disease annotations
Evidence codes: IEA electronic annotation

A developmental and epileptic encephalopathy characterized by onset in the first days or weeks of life of seizures, global developmental delay with hypotonia, behavioral abnormalities, and dysmorphic features or ophthalmologic defects that has material basis in heterozygous mutation in the PACS2 gene on chromosome 14q32.

Associated genes (1):
- pacs2 (phosphofurin acidic cluster sorting protein 2): implicated via orthology, IEA based on PACS2 (Hsa)

Identifier: DOID:0080446
Synonyms: DEE66; early infantile epileptic encephalopathy 66; EIEE66; PACS2-RELATED CONDITION
Parent terms: is a early infantile epileptic encephalopathy; is a autosomal dominant disease; is a developmental and epileptic encephalopathy
